COX4I2 (Homo sapiens): relations recorded in MSigDB transcription factor motif sets

COX4I2 has its expression controlled by HIF1A; RORA; VDR.